Organism: Homo sapiens
Source: miEAA, GO Annotations indirect mature

microRNAs (74):
hsa-miR-454-3p, hsa-miR-9-5p, hsa-miR-1263, hsa-miR-1184, hsa-miR-18a-5p, hsa-miR-5701, hsa-miR-107, hsa-miR-16-5p, hsa-miR-15b-5p, hsa-miR-101-3p, hsa-miR-548f-5p, hsa-miR-130a-3p, hsa-miR-152-3p, hsa-miR-376a-5p, hsa-miR-4282, hsa-miR-31-3p, hsa-miR-29c-3p, hsa-miR-382-5p, hsa-miR-148a-3p, hsa-miR-192-5p, hsa-miR-29a-3p, hsa-miR-301a-3p, hsa-miR-3666, hsa-miR-497-5p, hsa-miR-19b-3p,
hsa-miR-3613-3p, hsa-miR-6737-3p, hsa-miR-148b-3p, hsa-miR-296-3p, hsa-miR-200a-3p, hsa-miR-425-5p, hsa-miR-548x-5p, hsa-miR-513c-3p, hsa-miR-301b-3p, hsa-let-7b-5p, hsa-miR-215-5p, hsa-miR-8069, hsa-miR-130b-3p, hsa-miR-15a-5p, hsa-miR-154-5p, hsa-miR-7157-3p, hsa-miR-377-5p, hsa-miR-221-3p, hsa-miR-195-5p, hsa-let-7d-5p, hsa-miR-5008-3p, hsa-miR-4705, hsa-miR-513a-3p, hsa-miR-103a-3p, hsa-miR-548g-5p,
hsa-miR-222-3p, hsa-miR-582-5p, hsa-miR-548aw, hsa-miR-19a-3p, hsa-let-7c-5p, hsa-miR-6889-3p, hsa-miR-6800-5p, hsa-miR-1468-3p, hsa-miR-586, hsa-miR-21-5p, hsa-miR-581, hsa-miR-498-5p, hsa-miR-519c-3p, hsa-miR-218-5p, hsa-miR-374a-5p, hsa-miR-519b-3p, hsa-miR-106a-3p, hsa-miR-4295, hsa-miR-519a-3p, hsa-miR-3606-3p, hsa-miR-98-5p, hsa-let-7a-5p, hsa-miR-3928-3p, hsa-miR-548aj-5p

microRNA set: deoxyribonuclease I activity (GO:0004530)
